Organism: Homo sapiens
Source: Rat Genome Database disease ontology annotations
Evidence codes: IAGP association of genotype and phenotype

Genes annotated directly (1):
- H4C9 (H4 clustered histone 9): IAGP from OMIM

Disease: Tessadori-van Haaften Neurodevelopmental Syndrome 4
Characterized by global developmental delay with poor overall growth, variably impaired intellectual development, learning difficulties, distal skeletal anomalies, and dysmorphic facies. Caused by heterozygous mutation in the H4C9 gene on chromosome 6p21.
Identifier: DOID:9006342
Synonyms: TEVANED4
Parent terms: is a Tessadori-van Haaften Neurodevelopmental Syndrome
